# guanine deaminase activity

Organism: Mus musculus
Source: Gene Ontology annotations
Aspect: molecular function
Evidence codes: IBA biological aspect of ancestor; IDA direct assay; IEA electronic annotation; ISO sequence orthology

Catalysis of the reaction: guanine + H2O + H+ = xanthine + NH4+.

Genes annotated directly (1):
- Gda (guanine deaminase): enables, IDA (occurs in cytosol) PMID:10075721; IDA (part of dGMP catabolic process) PMID:8064675; IDA (part of GMP catabolic process; occurs in cytosol) PMID:8064675; IDA (part of guanine catabolic process; occurs in cytosol) PMID:8064675; 5 more

Identifier: GO:0008892
Parent terms: is a hydrolase activity, acting on carbon-nitrogen (but not peptide) bonds, in cyclic amidines; is a deaminase activity
